# neurotransmitter receptor cycle

Organism: Gallus gallus
Source: Gene Ontology annotations
Aspect: biological process
Evidence codes: IEA electronic annotation

The process during which neurotransmitter receptors, anchored in some region of the synaptic membrane, are recycled via the endosome. This cycle includes release from anchoring, diffusion in the synaptic membrane to an endocytic region, endocytosis, transport to the endosome, recycling in the endosome, transport back the synaptic membrane and subsequent anchoring (trapping).

Genes annotated directly (1):
- NSG1 (neuronal vesicle trafficking associated 1): involved in, IEA

Further genes annotated to more specific terms (1):
HMP19

Identifier: GO:0099627
Parent terms: is a neurotransmitter receptor transport
Child terms with annotated genes: postsynaptic neurotransmitter receptor cycle (2)
